Organism: Mus musculus
Source: miEAA, miRTarBase mature

microRNAs (12):
mmu-miR-466n-5p mmu-miR-494-3p mmu-miR-466i-5p mmu-miR-466h-5p mmu-miR-764-5p mmu-miR-669m-5p mmu-miR-345-3p mmu-miR-466l-5p mmu-miR-466m-5p mmu-miR-466j mmu-miR-466k mmu-miR-466d-5p

microRNA set: Magee2
